Relations of Homo sapiens MACROH2A1 in curated interaction databases, through Pathway Commons

MACROH2A1 interacts with ACE (IntAct) [PMID 24502978]; ACE2 (BioGRID) [PMID 36057605]; ACOT7 (IntAct) [PMID 24502978]; ACSBG1 (IntAct) [PMID 24502978]; ACTC1 (BioGRID) [PMID 30890647]; ADARB1 (BioGRID) [PMID 32433965]; ADNP (BioGRID) [PMID 28242625]; ADNP2 (BioGRID) [PMID 28242625]; AGPAT1 (BioGRID) [PMID 33961781]; AHCYL1 (BioGRID) [PMID 35831314]; AHSA1 (IntAct) [PMID 24502978]; AKAP8L (BioGRID) [PMID 35831314]; ANLN (BioGRID) [PMID 31586073]; ANXA2 (BioGRID) [PMID 28242625]; APEX1 (BioGRID) [PMID 34079125]; APLF (IntAct/BioGRID) [PMID 26186194, 27067600, 28514442, 33961781]; APP (BioGRID) [PMID 21832049]; AR (BioGRID) [PMID 32814769]; ARID1A (BioGRID) [PMID 28242625]; ARID4A (BioGRID) [PMID 28242625]; ATAD2 (IntAct) [PMID 24502978]; ATF2 (IntAct/BioGRID) [PMID 17036053]; ATP1A1 (BioGRID) [PMID 35681168]; ATP5MF (BIND) [PMID 16023600]; ATRX (IntAct/BioGRID) [PMID 25417162, 26373281].
MACROH2A1 interacts with ATXN1L (BioGRID) [PMID 16713569]; AXL (IntAct/BioGRID) [PMID 35384245]; B3GNT2 (BioGRID) [PMID 33961781]; BARD1 (BioGRID) [PMID 28564596]; BAZ2A (BioGRID) [PMID 28242625]; BIRC3 (BioGRID) [PMID 30948266]; BMI1 (BioGRID) [PMID 24457600, 28242625]; BPTF (BioGRID) [PMID 28242625]; BRCA1 (BioGRID/HPRD) [PMID 12419249, 28564596]; BRD2 (BioGRID) [PMID 30554943, 31753913]; BRD3 (BioGRID) [PMID 30554943, 31753913]; BRD4 (BioGRID) [PMID 30554943, 31239290, 32416067]; C18orf21 (BioGRID) [PMID 33961781]; C1orf174 (BioGRID) [PMID 33961781]; CAVIN1 (BioGRID) [PMID 35831314]; CAVIN2 (BioGRID) [PMID 35831314]; CBX1 (IntAct/BioGRID/HPRD) [PMID 17158748, 25417162, 28242625]; CBX3 (BioGRID) [PMID 22939629, 28242625]; CBX5 (BioGRID/HPRD) [PMID 17158748, 22939629]; CBX8 (BioGRID) [PMID 28242625]; CCNF (BioGRID) [PMID 33729478, 36114006]; CCR1 (BioGRID) [PMID 33961781]; CD247 (IntAct) [PMID 24502978]; CDC42 (BioGRID) [PMID 31871319]; CDC5L (BioGRID) [PMID 28242625].
MACROH2A1 interacts with CDH1 (BioGRID) [PMID 25468996]; CDK1 (IntAct/BioGRID) [PMID 32707033]; CDK15 (IntAct/BioGRID) [PMID 28514442, 33961781]; CDKL1 (IntAct/BioGRID) [PMID 32707033]; CDKL2 (IntAct/BioGRID) [PMID 32707033]; CENPA (IntAct/BioGRID) [PMID 15009096, 16622419, 28514442, 34079125]; CENPB (BioGRID) [PMID 28242625]; CETN2 (BioGRID) [PMID 28242625]; CFLAR (IntAct) [PMID 24502978]; CFTR (IntAct) [PMID 36012204]; CGAS (BioGRID) [PMID 30471916]; CHCHD1 (BioGRID) [PMID 32877691]; CHD4 (BioGRID) [PMID 28242625, 32744500]; CHD8 (BioGRID) [PMID 28242625]; CHMP4B (BioGRID) [PMID 31586073]; CHMP4C (BioGRID) [PMID 31586073]; CIT (BioGRID) [PMID 31586073]; CLEC3A (BioGRID) [PMID 33961781]; COP1 (BioGRID) [PMID 37689310]; COPS2 (BioGRID) [PMID 35831314]; COPS5 (BioGRID) [PMID 35831314]; CTBP1 (IntAct) [PMID 31041561]; CTCF (BioGRID) [PMID 28242625]; CUL3 (BioGRID) [PMID 15897469]; CUL7 (BioGRID) [PMID 24711643].
MACROH2A1 interacts with CYSRT1 (IntAct/BioGRID) [PMID 32296183]; DCAF1 (BioGRID) [PMID 28242625]; DCPS (BioGRID) [PMID 29478914]; DDB1 (BioGRID) [PMID 28242625]; DDR1 (IntAct/BioGRID) [PMID 35384245]; DDR2 (IntAct/BioGRID) [PMID 35384245]; DDX21 (HPRD) [PMID 17158748]; DEK (BioGRID/HPRD) [PMID 17158748]; DHX9 (IntAct) [PMID 24502978]; DIDO1 (BioGRID) [PMID 22939629]; DIRAS3 (BioGRID) [PMID 34079125]; DLD (IntAct/BioGRID) [PMID 29128334]; DLST (IntAct/BioGRID) [PMID 29128334]; DMAP1 (BioGRID) [PMID 28242625]; DNAJA1 (BioGRID) [PMID 35831314]; DNAJC8 (BioGRID) [PMID 33957083]; DNASE1L3 (IntAct) [PMID 24502978]; DNHD1 (IntAct) [PMID 24502978]; DNMT3A (BioGRID) [PMID 28242625]; DNMT3B (BioGRID) [PMID 28242625]; DPF2 (BioGRID) [PMID 28242625]; DPP4 (BioGRID) [PMID 34709727]; ECT2 (BioGRID) [PMID 31586073]; EED (BioGRID) [PMID 24457600, 28242625]; EEF1G (IntAct) [PMID 24502978].
MACROH2A1 interacts with EHMT2 (BioGRID) [PMID 28242625]; EIF5A (IntAct) [PMID 24502978]; EML4 (BioGRID) [PMID 35831314]; ERBB2 (IntAct/BioGRID) [PMID 22589551]; ERICH2 (IntAct/BioGRID) [PMID 25416956, 32296183]; ESCO2 (BioGRID) [PMID 30779731]; ESR2 (BioGRID) [PMID 29509190]; EWSR1 (IntAct) [PMID 24502978]; EZH2 (IntAct/DIP/BioGRID) [PMID 19734898, 24457600, 28242625]; FAM133A (IntAct/BioGRID) [PMID 32296183]; FAM24B (BioGRID) [PMID 33961781]; FANCD2 (BioGRID) [PMID 31180492]; FBXO32 (BioGRID) [PMID 33462405]; FGFR3 (IntAct/BioGRID) [PMID 35384245]; FLT1 (IntAct/BioGRID) [PMID 35384245]; FLT3 (IntAct/BioGRID) [PMID 35384245]; FN1 (BioGRID) [PMID 19738201]; FNDC5 (BioGRID) [PMID 33961781]; FOXA1 (IntAct/BioGRID) [PMID 25609649]; FOXB1 (IntAct/BioGRID) [PMID 25609649]; FOXC1 (BioGRID) [PMID 34551306]; FOXE1 (IntAct/BioGRID) [PMID 25609649]; FOXK2 (IntAct/BioGRID) [PMID 25609649]; G3BP1 (IntAct) [PMID 34901782]; GATAD2A (BioGRID) [PMID 28242625].
MACROH2A1 interacts with GATAD2B (BioGRID) [PMID 28242625]; GDI2 (IntAct/BioGRID) [PMID 28514442]; GOLGA7 (BioGRID) [PMID 33961781]; GOT1 (BioGRID) [PMID 33961781]; GPM6A (BioGRID) [PMID 33961781]; GPS1 (BioGRID) [PMID 35831314]; GRSF1 (BioGRID) [PMID 32877691]; GTF2I (BioGRID) [PMID 28242625]; GTF3C1 (BioGRID) [PMID 28242625]; GTF3C3 (BioGRID) [PMID 28242625]; GTF3C4 (BioGRID) [PMID 28242625]; H1-0 (BioGRID) [PMID 35271311]; H1-1 (BioGRID/HPRD) [PMID 17158748, 25417162]; H1-2 (BioGRID/HPRD) [PMID 17158748, 33961781]; H1-4 (BioGRID) [PMID 33961781]; H2AB2 (BioGRID) [PMID 33961781]; H2AB3 (BioGRID) [PMID 33961781]; H2AC11 (BioGRID) [PMID 33961781]; H2AC13 (BioGRID) [PMID 33961781]; H2AC15 (BioGRID) [PMID 33961781]; H2AC16 (BioGRID) [PMID 33961781]; H2AC17 (BioGRID) [PMID 33961781]; H2AC20 (BioGRID) [PMID 33961781]; H2AC4 (BioGRID) [PMID 25417162, 27248496, 33961781]; H2AC8 (BioGRID) [PMID 25417162, 27248496, 33961781].
MACROH2A1 interacts with H2AX (IntAct/BioGRID/HPRD) [PMID 17158748, 28242625, 28514442, 33961781]; H2AZ1 (BioGRID) [PMID 28242625, 35271311]; H2AZ2 (IntAct) [PMID 24502978]; H2BC1 (IntAct/BioGRID) [PMID 26186194, 28514442, 33961781]; H2BC10 (BioGRID/HPRD) [PMID 17158748, 33961781, 34079125]; H2BC12L (IntAct/BioGRID) [PMID 30021884]; H2BC15 (IntAct/BioGRID) [PMID 32296183]; H2BC21 (BioGRID) [PMID 25306110, 28242625, 35271311]; H2BC26 (BioGRID) [PMID 33961781]; H2BC3 (BIND/BioGRID) [PMID 16107708, 25417162, 27248496]; H2BC4 (BioGRID/HPRD) [PMID 17158748, 33961781, 34079125]; H2BC6 (BioGRID/HPRD) [PMID 17158748, 33961781, 34079125]; H2BC7 (BioGRID/HPRD) [PMID 17158748, 33961781, 34079125]; H2BC8 (BioGRID/HPRD) [PMID 17158748, 33961781, 34079125]; H2BC9 (IntAct/BioGRID) [PMID 30021884]; H2BW1 (BioGRID) [PMID 33961781]; H3-3A (BioGRID/HPRD) [PMID 17158748, 23319141, 24981860, 33961781]; H3-3B (BioGRID/HPRD) [PMID 17158748, 23319141, 24981860, 33961781]; H3-4 (BioGRID) [PMID 25306110]; H3C1 (BIND/IntAct/BioGRID) [PMID 16107708, 16622419, 23319141, 24981860, 25417162, 28514442 and 2 more]; H3C10 (BIND/IntAct/BioGRID) [PMID 16107708, 16622419, 23319141, 24981860, 25417162, 28514442 and 2 more]; H3C11 (BIND/IntAct/BioGRID) [PMID 16107708, 16622419, 23319141, 24981860, 25417162, 28514442 and 2 more]; H3C12 (BIND/IntAct/BioGRID) [PMID 16107708, 16622419, 23319141, 24981860, 25417162, 28514442 and 2 more]; H3C13 (BioGRID) [PMID 24981860]; H3C14 (BioGRID) [PMID 24981860].
MACROH2A1 interacts with H3C15 (BioGRID) [PMID 24981860]; H3C2 (BIND/IntAct/BioGRID) [PMID 16107708, 16622419, 23319141, 24981860, 25417162, 28514442 and 2 more]; H3C3 (BIND/IntAct/BioGRID) [PMID 16107708, 16622419, 23319141, 24981860, 25417162, 28514442 and 2 more]; H3C4 (BIND/IntAct/BioGRID) [PMID 16107708, 16622419, 23319141, 24981860, 25417162, 28514442 and 2 more]; H3C6 (BIND/IntAct/BioGRID) [PMID 16107708, 16622419, 23319141, 24981860, 25417162, 28514442 and 2 more]; H3C7 (BIND/IntAct/BioGRID) [PMID 16107708, 16622419, 23319141, 24981860, 25417162, 28514442 and 2 more]; H3C8 (BIND/IntAct/BioGRID) [PMID 16107708, 16622419, 23319141, 24981860, 25417162, 28514442 and 2 more]; H4C1 (BIND/IntAct/BioGRID) [PMID 16107708, 24502978, 25417162, 27248496, 33961781]; H4C11 (BIND/IntAct/BioGRID) [PMID 16107708, 24502978, 25417162, 27248496, 33961781]; H4C12 (BIND/IntAct/BioGRID) [PMID 16107708, 24502978, 25417162, 27248496, 33961781]; H4C13 (BIND/IntAct/BioGRID) [PMID 16107708, 24502978, 25417162, 27248496, 33961781]; H4C14 (BIND/IntAct/BioGRID) [PMID 16107708, 24502978, 25417162, 27248496, 33961781]; H4C15 (BIND/IntAct/BioGRID) [PMID 16107708, 24502978, 25417162, 27248496, 33961781]; H4C16 (BIND/IntAct/BioGRID) [PMID 16107708, 24502978, 25417162, 27248496, 33961781]; H4C2 (BIND/IntAct/BioGRID) [PMID 16107708, 24502978, 25417162, 27248496, 33961781]; H4C3 (BIND/IntAct/BioGRID) [PMID 16107708, 24502978, 25417162, 27248496, 33961781]; H4C4 (BIND/IntAct/BioGRID) [PMID 16107708, 24502978, 25417162, 27248496, 33961781]; H4C5 (BIND/IntAct/BioGRID) [PMID 16107708, 24502978, 25417162, 27248496, 33961781]; H4C6 (BIND/IntAct/BioGRID) [PMID 16107708, 24502978, 25417162, 27248496, 33961781]; H4C8 (BIND/IntAct/BioGRID) [PMID 16107708, 24502978, 25417162, 27248496, 33961781]; H4C9 (BIND/IntAct/BioGRID) [PMID 16107708, 24502978, 25417162, 27248496, 33961781]; HADHA (BioGRID) [PMID 35831314]; HBP1 (BioGRID) [PMID 29911972]; HCN1 (BioGRID) [PMID 33961781]; HDAC1 (BioGRID/HPRD) [PMID 16107708, 17158748, 17474147].
MACROH2A1 interacts with HDAC2 (BioGRID) [PMID 16107708, 17474147, 28242625]; HDGF (BioGRID) [PMID 21907836]; HDGFL2 (BioGRID) [PMID 28242625, 33961781]; HELLS (BioGRID) [PMID 31417184]; HIRIP3 (BioGRID) [PMID 35831314]; HMGA1 (BioGRID) [PMID 33961781, 35271311]; HMGA2 (BioGRID) [PMID 36835656]; HMGB1 (IntAct/BioGRID) [PMID 29721183]; HMGN1 (BioGRID) [PMID 24981860]; HMGN2 (IntAct/BioGRID) [PMID 24981860, 28514442]; HMGN4 (BioGRID) [PMID 33961781]; HNRNPA3 (IntAct) [PMID 24502978]; HNRNPCL2 (IntAct) [PMID 24502978]; HNRNPH1 (IntAct) [PMID 24502978]; HNRNPL (BioGRID) [PMID 28611215]; HNRNPU (IntAct) [PMID 24502978]; HPF1 (BioGRID) [PMID 27067600]; HSD3B2 (IntAct/BioGRID) [PMID 28514442, 33961781]; HSPA1A (BioGRID) [PMID 32687490]; HSPA1B (BioGRID) [PMID 32687490]; HSPA4 (BioGRID) [PMID 17158748]; HSPA6 (HPRD) [PMID 17158748]; HSPA7 (BioGRID) [PMID 32687490]; HUWE1 (BioGRID) [PMID 35831314]; IFI16 (BioGRID) [PMID 25693804].
MACROH2A1 interacts with IQANK1 (IntAct) [PMID 24502978]; JUN (IntAct) [PMID 25609649]; KDELR2 (BioGRID) [PMID 33961781]; KDM2A (BioGRID) [PMID 28242625]; KDR (IntAct/BioGRID) [PMID 35384245]; KIF14 (BioGRID) [PMID 31586073]; KIF20A (BioGRID) [PMID 31586073]; KIF23 (BioGRID) [PMID 31586073]; KIFBP (BioGRID) [PMID 35831314]; KLHL20 (BioGRID) [PMID 33961781]; KPNA3 (BioGRID) [PMID 35831314]; KRR1 (BioGRID) [PMID 33961781]; KRT76 (IntAct/BioGRID) [PMID 30021884]; KRTAP10-8 (IntAct/BioGRID) [PMID 32296183]; LENEP (BioGRID) [PMID 33961781]; LENG1 (BioGRID) [PMID 33961781]; LGALS9 (BioGRID) [PMID 31995728]; LILRA3 (HPRD) [PMID 17158748]; LMNA (BioGRID) [PMID 22412018, 25948554]; LMNB1 (BioGRID) [PMID 34079125, 35271311]; LMTK2 (IntAct/BioGRID) [PMID 35384245]; LMTK3 (IntAct/BioGRID) [PMID 35384245]; LOXL2 (BioGRID) [PMID 31409639]; LRPPRC (IntAct) [PMID 24502978]; LRRFIP1 (BioGRID) [PMID 35831314].
MACROH2A1 interacts with LTK (IntAct/BioGRID) [PMID 35384245]; LUZP4 (BioGRID) [PMID 25662211]; LYN (BioGRID) [PMID 34079125]; MACROH2A2 (IntAct/DIP/BioGRID) [PMID 19734898, 28242625, 28514442, 33961781]; MAGEB2 (BioGRID) [PMID 33961781]; MAP1B (BioGRID) [PMID 35831314]; MAPRE1 (BioGRID) [PMID 35271311]; MAPT (IntAct) [PMID 35063084]; MATR3 (BioGRID) [PMID 28242625]; MAX (BIND/IntAct/BioGRID) [PMID 12808131, 25609649]; MBD3 (BioGRID) [PMID 28242625]; MBNL1 (BioGRID) [PMID 33961781]; MDM2 (BIND) [PMID 16023600]; MECOM (BioGRID) [PMID 30462309]; MECP2 (IntAct/BioGRID) [PMID 25417162]; MED27 (BioGRID) [PMID 35271311]; MERTK (IntAct/BioGRID) [PMID 35384245]; METTL14 (IntAct/BioGRID) [PMID 29507755]; MICALL2 (BioGRID) [PMID 36307841]; MRPL58 (BioGRID) [PMID 32877691]; MSH6 (BioGRID) [PMID 28242625]; MTA1 (BioGRID) [PMID 28242625]; MTA2 (BioGRID) [PMID 28242625]; MYC (BIND/BioGRID) [PMID 12808131, 29467282, 35013218, 36424410]; MYCN (BioGRID) [PMID 35013218].
MACROH2A1 interacts with MYH9 (IntAct/BioGRID) [PMID 28514442]; MYSM1 (BioGRID) [PMID 32466590]; NAA40 (IntAct/BioGRID) [PMID 28514442, 33916271, 33961781]; NAP1L1 (IntAct/BioGRID) [PMID 24502978, 28242625]; NCL (BioGRID) [PMID 35831314]; NECAP1 (BioGRID) [PMID 35271311]; NFATC2 (BioGRID) [PMID 27637333]; NKAPD1 (IntAct/BioGRID) [PMID 32296183]; NKX2-1 (BioGRID) [PMID 28192407]; NLGN1 (IntAct) [PMID 24502978]; NOL9 (BioGRID) [PMID 28242625]; NOLC1 (IntAct) [PMID 24502978]; NPM1 (IntAct/BioGRID) [PMID 24502978, 33961781]; NR2C2 (BioGRID) [PMID 30463901]; NRSN1 (BioGRID) [PMID 33961781]; NSD3 (BioGRID) [PMID 21555454, 28242625]; NSUN5P2 (IntAct) [PMID 24502978]; NT5C2 (BioGRID) [PMID 35831314]; NUCKS1 (BioGRID) [PMID 35271311]; NUMA1 (BioGRID) [PMID 35271311]; NUP205 (IntAct) [PMID 24502978]; NUP43 (BioGRID) [PMID 37689310]; NUPR1 (BioGRID) [PMID 32780723]; NXF1 (BioGRID) [PMID 22658674]; OBSL1 (BioGRID) [PMID 24711643].
MACROH2A1 interacts with OR2A4 (BioGRID) [PMID 33961781]; OVOL2 (BioGRID) [PMID 35896951]; PARP1 (IntAct/BioGRID/HPRD) [PMID 17158748, 17322296, 23473667, 25306110, 25417162, 28242625 and 2 more]; PBRM1 (BioGRID) [PMID 28242625]; PCBP1 (BioGRID) [PMID 35102251]; PDHA1 (IntAct/BioGRID) [PMID 29128334]; PEMT (BioGRID) [PMID 33961781]; PHF11 (BioGRID) [PMID 33961781]; PHF12 (BioGRID) [PMID 26841866]; PHF14 (BioGRID/HPRD) [PMID 17158748, 28242625]; PHF8 (IntAct/BioGRID) [PMID 26496610]; PIAS1 (BioGRID) [PMID 34537242]; PIGT (BioGRID) [PMID 33961781]; PLD5 (BioGRID) [PMID 33961781]; PLEKHA4 (BioGRID) [PMID 31091453]; POGZ (BioGRID) [PMID 28242625]; POLDIP3 (BioGRID) [PMID 24981860]; POLR2B (BioGRID) [PMID 28242625]; PPARG (BioGRID) [PMID 30699358]; PPM1B (BioGRID) [PMID 33961781]; PPP2R2B (BioGRID) [PMID 33961781]; PPP6R3 (BioGRID) [PMID 35831314]; PRC1 (BioGRID) [PMID 31586073]; PRDM16 (BioGRID) [PMID 30462309]; PRDX1 (BioGRID) [PMID 28242625].
MACROH2A1 interacts with PRKDC (IntAct) [PMID 24502978]; PRKN (BioGRID) [PMID 35256949]; PRMT5 (HPRD) [PMID 17158748]; PSIP1 (BioGRID) [PMID 24981860]; PSMC4 (BIND) [PMID 16023600]; PTDSS1 (BioGRID) [PMID 33961781]; PTPN11 (IntAct) [PMID 35384245]; PWP2 (IntAct) [PMID 24502978]; PYHIN1 (BioGRID) [PMID 28077445]; RAB1A (IntAct) [PMID 24502978]; RAD18 (BioGRID) [PMID 31076518]; RAF1 (BioGRID) [PMID 36244648]; RALY (IntAct) [PMID 24502978]; RALYL (IntAct) [PMID 24502978]; RAN (BioGRID/HPRD) [PMID 17158748]; RANBP9 (BioGRID) [PMID 35833506]; RARA (BioGRID) [PMID 33961781]; RBM24 (IntAct/BioGRID) [PMID 26186194, 28514442]; RBM39 (BioGRID) [PMID 28242625, 28302793]; RBMX (BioGRID) [PMID 28242625]; RBPJ (IntAct/BioGRID) [PMID 25609649]; RBX1 (BioGRID) [PMID 30349055]; RCC1 (BioGRID/HPRD) [PMID 17158748]; RCN1 (BioGRID) [PMID 35831314]; RCOR1 (BioGRID) [PMID 28242625].
MACROH2A1 interacts with RECQL4 (BioGRID) [PMID 29229926]; REST (BioGRID) [PMID 27976729]; RHOA (BioGRID) [PMID 31871319]; RHOB (BioGRID) [PMID 31871319]; RHOBTB1 (BioGRID) [PMID 31871319]; RHOBTB2 (BioGRID) [PMID 31871319]; RHOC (BioGRID) [PMID 31871319]; RHOD (BioGRID) [PMID 31871319]; RHOG (BioGRID) [PMID 31871319]; RHOH (BioGRID) [PMID 31871319]; RHOQ (BioGRID) [PMID 31871319]; RHOV (BioGRID) [PMID 31871319]; RIC1 (IntAct) [PMID 24502978]; RIOK1 (BioGRID) [PMID 21081503]; RIOK2 (IntAct/BioGRID) [PMID 32707033]; RLF (BioGRID) [PMID 28242625]; RND2 (BioGRID) [PMID 31871319]; RNF168 (BioGRID) [PMID 32424115]; RNF2 (BioGRID) [PMID 24457600]; RNF4 (BioGRID) [PMID 29180619, 32521226]; RO60 (BioGRID) [PMID 35831314]; ROR1 (IntAct/BioGRID) [PMID 35384245]; ROS1 (IntAct/BioGRID) [PMID 35384245]; RPL11 (BioGRID) [PMID 35831314]; RPL13A (BioGRID) [PMID 33961781].
MACROH2A1 interacts with RPL15 (BioGRID) [PMID 33961781]; RPL3 (BioGRID) [PMID 33961781]; RPLP0 (BioGRID) [PMID 33961781]; RPS10 (BioGRID) [PMID 33961781]; RPS19 (BioGRID) [PMID 33961781]; RPS24 (BioGRID) [PMID 34079125]; RPS27A (IntAct) [PMID 24502978]; RSF1 (BioGRID) [PMID 28242625]; RTN1 (BioGRID) [PMID 33961781]; RUVBL1 (BioGRID) [PMID 28242625]; RUVBL2 (BioGRID) [PMID 28242625, 35271311]; SARAF (BioGRID) [PMID 33961781]; SCG5 (BioGRID) [PMID 33961781]; SDC2 (BioGRID) [PMID 33961781]; SENP3 (BioGRID) [PMID 28242625]; SET (BioGRID) [PMID 28242625]; SF3B3 (IntAct/BioGRID) [PMID 24502978, 28242625]; SIN3A (BioGRID) [PMID 28242625, 35831314]; SIRT6 (BioGRID) [PMID 26186194, 33961781]; SKOR1 (IntAct) [PMID 24502978]; SLC25A5 (IntAct) [PMID 24502978]; SMARCA1 (BioGRID) [PMID 28242625]; SMARCA4 (BioGRID) [PMID 28242625]; SMARCA5 (BioGRID) [PMID 28242625]; SMARCB1 (IntAct/BioGRID) [PMID 28242625, 30108113].
MACROH2A1 interacts with SMARCC1 (BioGRID) [PMID 28242625]; SMARCC2 (BioGRID) [PMID 28242625]; SMARCD2 (BioGRID) [PMID 28242625]; SMARCE1 (BioGRID) [PMID 28242625]; SMURF1 (BioGRID) [PMID 34662580]; SNCA (BioGRID) [PMID 36634849]; SNIP1 (BioGRID) [PMID 30404004]; SNRNP200 (BioGRID) [PMID 35831314]; SNRNP40 (BioGRID) [PMID 37689310]; SOX2 (BioGRID) [PMID 21280222]; SOX7 (IntAct) [PMID 35016035]; SP100 (BioGRID) [PMID 31753913]; SPOP (BioGRID/HPRD) [PMID 12183056, 28805822]; SREK1IP1 (IntAct/BioGRID) [PMID 32296183]; SRPK1 (IntAct/BioGRID) [PMID 23602568]; SRRT (BioGRID) [PMID 33961781]; SRSF2 (BioGRID) [PMID 35831314]; SRSF6 (BioGRID) [PMID 33961781]; SRSF9 (BioGRID) [PMID 28242625]; SSBP1 (BioGRID) [PMID 32877691]; SSBP2 (BioGRID) [PMID 33961781]; SSUH2 (BioGRID) [PMID 33961781]; STAU1 (BioGRID) [PMID 29395067, 30948266]; STX17 (BioGRID) [PMID 33961781]; SUPT16H (BioGRID) [PMID 28242625].
MACROH2A1 interacts with SUPT6H (BioGRID) [PMID 28242625]; SUV39H1 (BioGRID) [PMID 33961781]; SUZ12 (DIP/BioGRID) [PMID 19734898, 24457600, 28242625]; TEAD2 (IntAct/BioGRID) [PMID 25609649]; TECTB (BioGRID) [PMID 33961781]; TEK (IntAct/BioGRID) [PMID 35384245]; THRAP3 (BioGRID) [PMID 35831314]; TMF1 (IntAct) [PMID 24502978]; TNKS (IntAct) [PMID 26373281]; TNPO1 (BioGRID) [PMID 35831314]; TOMM20 (BioGRID) [PMID 33961781]; TOMM70 (IntAct) [PMID 36217030]; TONSL (BioGRID) [PMID 28242625]; TOP1 (BioGRID/HPRD) [PMID 17158748, 35271311]; TOP2A (BioGRID) [PMID 35271311]; TOP3B (IntAct/BioGRID) [PMID 24981860]; TPT1 (BioGRID) [PMID 28846114]; TPX2 (BioGRID) [PMID 28242625]; TRAF2 (IntAct/BioGRID) [PMID 32296183]; TRIB2 (IntAct/BioGRID) [PMID 32707033]; TRIM24 (BioGRID) [PMID 31753913, 35803934]; TRIM25 (BioGRID) [PMID 29117863]; TRIM26 (IntAct/BioGRID) [PMID 32296183]; TRIM37 (BioGRID) [PMID 33194618]; TRIM59 (BioGRID) [PMID 31488827].
MACROH2A1 interacts with TRIM67 (BioGRID) [PMID 36215168]; TRMT10C (BioGRID) [PMID 35831314]; TSPYL5 (IntAct/BioGRID) [PMID 34591612]; TUBA1B (BioGRID) [PMID 35831314]; TUBB (BioGRID) [PMID 35831314]; TUBB4B (BioGRID) [PMID 35831314]; U2SURP (BioGRID) [PMID 35831314]; UBE2E1 (BioGRID) [PMID 28073915]; UHRF1 (BioGRID) [PMID 28803780]; UNK (BioGRID) [PMID 25737280]; USP14 (BioGRID) [PMID 30425250]; USP15 (BioGRID) [PMID 32671073]; USP48 (BioGRID) [PMID 28242625, 33903120]; USP9X (BioGRID) [PMID 35831314]; VAPA (BioGRID) [PMID 35271311]; VARS1 (BioGRID) [PMID 35831314]; VCAM1 (IntAct) [PMID 22623428]; VCX2 (BioGRID) [PMID 32296183]; VDAC1 (IntAct/BioGRID) [PMID 29128334]; VRK1 (BioGRID) [PMID 28927264]; WDR18 (BioGRID) [PMID 28242625]; WDR5 (BioGRID) [PMID 33022573]; WDR76 (BioGRID) [PMID 27248496, 31353912]; WDR77 (BioGRID/HPRD) [PMID 17158748]; WIZ (BioGRID) [PMID 28242625].
MACROH2A1 interacts with XPC (IntAct/BioGRID) [PMID 28514442, 33961781, 34591642]; XRCC4 (BioGRID) [PMID 35831314]; XRCC5 (BioGRID/HPRD) [PMID 17158748]; XRCC6 (IntAct/BioGRID/HPRD) [PMID 17158748, 28514442, 33961781]; YAP1 (BioGRID) [PMID 25796446]; ZC3H18 (IntAct/BioGRID) [PMID 29298432]; ZCRB1 (IntAct/BioGRID) [PMID 28514442]; ZMYM2 (BioGRID) [PMID 28242625]; ZMYM3 (BioGRID) [PMID 28242625]; ZMYND8 (BioGRID) [PMID 28242625, 31753913]; ZNF330 (BioGRID) [PMID 34079125]; ZNF346 (BioGRID) [PMID 33961781]; ZNF428 (IntAct/BioGRID) [PMID 28514442]; ZNF622 (IntAct/BioGRID) [PMID 32296183]; ZRANB1 (BioGRID) [PMID 35944360].
MACROH2A1 is in a complex with CUL3 (CORUM) [PMID 15897469]; SPOP (CORUM) [PMID 15897469].